Set: ichthyosis bullosa of Siemens(DOID:0060877)
Species: Caenorhabditis elegans
Database: WormEnrichr library Human Diseases from WormBase 2018
Set type: genes linked to a human disease

Genes (10):
- ifc-1 (Intermediate filament protein ifc-1)
- ifa-1 (Intermediate filament protein A;Intermediate filament protein ifa-1)
- ifb-2 (Intermediate filament protein ifb-2)
- ifa-3 (Intermediate filament protein ifa-3)
- ifd-1 (Intermediate filament protein ifd-1)
- ifb-1 (Intermediate filament protein ifb-1)
- ifc-2 (IF rod domain-containing protein;Intermediate Filament, C;Intermediate filament protein ifc-2)
- ifd-2 (Intermediate filament protein ifd-2)
- mua-6 (Intermediate filament protein ifa-2)
- ifa-4 (Intermediate filament protein ifa-4)
